Disease: autosomal recessive nonsyndromic deafness 91
Species: Homo sapiens
Database: Rat Genome Database disease ontology annotations
Description: An autosomal recessive nonsyndromic deafness that has material basis in mutation in the SERPINB6 gene on chromosome 6p25.
Identifier: DOID:0110536
Synonyms: autosomal recessive deafness 91; autosomal recessive nonsyndromic hearing loss 91; DFNB91; SERPINB6 autosomal recessive nonsyndromic deafness; SERPINB6-RELATED CONDITION
Parent terms: is a autosomal recessive nonsyndromic deafness
Evidence codes: IAGP association of genotype and phenotype

Genes annotated directly (1):
- SERPINB6 (serpin family B member 6): IAGP from ClinVar; IAGP from OMIM; IAGP from ClinVar PMID:17576681; 4 more
